# L3mbtl1 (L3MBTL1 histone methyl-lysine binding protein)

Organism: Mus musculus
Source: TFLink, small- and large-scale evidence

Targets (557):
Srrt, Hspb6, Tcf3, Zfp879, Sdcbp, Tma7, Actr6, Psme3, Atm, Larp4, Zbtb7c, Cops2, Gbf1, Rnf40, Cep85, Maea, Psmd11, Mknk1, Xpo5, Naca, Tspan12, Ywhah, Setd1a, Coq6, Maskbp3,
Lsm8, Fbxl14, Mrps33, Tspan33, Kdm4c, Stim1, Ppil3, Cramp1, Yju2, Skp2, Prpf31, Recql5, Clp1, Wdr38, Cdr2, Cep170, Cnot1, Proser3, Rpl17, Psmd5, Bcl2l12, Rb1cc1, Snhg11, Zfp207, Rpap3,
Cenpf, Cdkal1, Bccip, Nr1h2, Hmgn2, Rpl7a, Rpl21, Ssbp3, Stag1, Tdrd3, Ddx39b, Suco, Atxn7, Ubr4, Mtnd5, Gnas, Pcdh17, Fbxl15, Sprtn, Wdr75, Rasa1, Desi2, Ginm1, Rpl35a, Tubb3,
Sdccag8, Ift38, Ap1m1, Gm10801, Cabin1, Pigyl, Glmn, Nedd8, Mrgpre, Polr3b, Fancg, Ttk, Tmem131l, Tm9sf4, Crtc1, Dph6, Oscp1, Fmn1, Ptcd3, Stau2, Manf, Stag2, Get4, Tbck, Hace1,
Nucb2, Zfp27, Ranbp1, Rimklb, Nyap1, Gpr37, Gpn2, Ubb, Rpl22l1, Atf7, Zfp865, Mospd3, Nr4a2, Tmem79, Acat2, H2ac20, Napa, Smim7, Fastkd2, Tet2, Zfp786, Csnk2a1, Hnrnpu, Arrdc4, Nr2f6,
Lmbrd2, Usp42, Uggt2, Max, Pura, Gm10717, Rpain, Mtif3, Map4k1, Bivm, Wdr43, Arfip1, Stard3nl, Senp8, Snrnp70, Aimp1, Dctn4, Ryr3, Tlcd1, Lsm14a, Smad2, 2210016L21Rik, Gm43738, Mdh1b, Zbtb6,
Smim11, H2ac18, Ndufa3, Dhx34, Pik3r3, Rtraf, Map6, Rnf103, Dnajc3, Atp1b1, Tecr, Lsm4, Oga, Pcyt1a, Bckdhb, Narf, Nup205, Sap30bp, Tacc3, Tmem59, Zfp46, Hnrnph1, Cryzl1, Wdr89, Tbc1d2,
Smg5, Plpp5, Camta1, Dzank1, Ppp1r37, Polr2j, Sfi1, Ccnc, Map2k3, Acad10, Gm10720, Thoc6, Gm20403, Ext1, Dnajc11, Wdr55, Appbp2, Rpap2, Bcl2l1, Trmt1, P2rx3, Fdps, Ctdp1, Gm10722, Spag9,
Trim68, Gsk3a, Ggnbp1, Ankrd27, Exoc8, Rpf1, Cdk19, Fbxo7, Rps6kb1, Armc6, Klf9, Nol4, Bcl2l11, Snx29, Dctn6, Noc2l, Eif2b2, Nme5, Crcp, Psma2, Rps19, Mtnd6, Mlh3, Hltf, Gm21738,
Taf8, Clptm1, Sec24b, Mrpl32, Edf1, Kdm5a, Ankrd13c, Ovol2, Rgs9bp, Rab3gap2, Vps26b, Pex7, Dhx9, Crim1, Cdk2ap2, Pabpc1, Rnf145, Abitram, Calr3, Clasp1, Enox1, Pot1a, Svip, Tln1, Rnpc3,
Lmbrd1, Bckdha, Ift57, Lrriq1, Xpnpep3, Kptn, Ift140, Caml, Pttg1, Tcea2, Dnai7, Vps51, Dnajc27, Slc68a2, Bcas3, Polr3f, Fcsk, Trmt2a, Zranb3, Prpf38b, Swsap1, Mynn, Recql, Thg1l, Ube2d3,
Qdpr, Dyrk1a, Phrf1, Rbak, Ticrr, Kifc1, Gm5113, Tmed7, Ift70b, Gm28047, Gins1, Irf3, Zbed3, Itsn1, Ccdc51, Arhgap11a, Baz1a, Cand1, Hcfc1r1, Lrrc59, Tmem259, Bod1l, Zbtb9, Gm10715, Phip,
Aff1, Amer2, Mllt6, Chchd2l2, Spr, Otud6b, Rwdd2b, Ctnnb1, Iqcg, Akt3, Ncln, Mtrf1l, Dbi, Asl, Etfrf1, Oscar, Cep57, Dipk2a, Kbtbd7, Tbc1d22a, Mettl23, Dhcr7, Katna1, Tubd1, Ttll9,
Neurl2, Tsen15, Rock1, Polh, Senp2, Polr2e, Git1, Zswim5, Gm10719, Supt4a, Calm3, Nup88, Ranbp6, Zfp524, Rbm10, Pdcl, Cops7a, Slx1b, Taf1a, Sec31a, Casp8ap2, Sort1, Atg16l1, Dicer1, Calm2,
Nf2, Ash2l, Mapt, Ndufv3, Vcpip1, Mindy2, Rras2, Dcaf6, Gtf3c6, Pcdh10, Ppard, Nek4, Mrpl11, Sap30, Gm9958, Actn4, Tbl1xr1, Creb3, Grin2b, Tmed3, Tomm6, Zfp146, Rab5b, Usp31, Pbrm1,
3110070M22Rik, Ttc39b, Psmd12, Zfp382, Mocs3, Xpa, Ube2i, Mettl28, Patz1, Ddx39a, Sapcd2, Sertad3, Pramel12, Tfrc, Fgf9, Poglut2, Exo1, Jmjd6, Ing3, Ctdspl, Asns, Gyg1, Zfp771, Mpc2, Irf1,
Tceanc2, Pdgfa, Fech, Gm11168, Ankrd17, Tmem267, Rubcnl, Cdk2ap1, Zdhhc14, Cfap77, Cdkn2aip, Nek8, Arl6ip6, Sumo1, Ccdc107, Rgs20, Bola2, St13, Hmg20b, Brap, Wdr4, Fiz1, Sinhcaf, R3hdm1, Fanci,
Cep250, Zfp809, Rbm4, Stt3b, Elp6, Gtpbp3, Ppp1r3d, Pcbp1, Cuta, Ryk, Dpm1, Rab4b, Nif3l1, B2m, Mt-Cyb, Usp37, Atrnl1, H2bc21, Asf1b, Dnajc24, Ahsa1, Gnpat, Cdc42bpb, Pde6d, Ankhd1,
Cox10, Kif2a, Ccdc77, Cpsf1, Hnrnpm, Snurf, Tut7, Bcl9, Ptdss2, Bdp1, Eif2ak1, Plxnb1, Mitf, Dusp1, Fam76b, Ttc14, Ehmt1, Cfap97, Spdye4b, Dbndd2, Mreg, Shank3, Pde7a, Sox11, Emd,
Gtf2h2, Mrto4, Terf2ip, Tbc1d4, Rfx3, Ptges2, Usp1, Tnrc6b, Slbp, Ino80d, Myo1e, Vps35, Dnaja3, Elp1, Zzef1, Lca5, Mrpl12, Kars1, Mttp, Arfgap2, Prpf40a, Aifm1, Trim41, Trmo, Bag6,
Kpna1, Serbp1, Vipas39, Lsr, Cltc, Cops7b, Otud5, Tfpt, Tmtc2, Tmem70, Calm1, Fam161b, Dpp3, Cnih4, G2e3, Cnot9, Ndfip2, Gm10644, Ppil4, Eif3k, Mon1b, Nvl, Ran, Snrpn, Timp2,
Fbxo33, Polr1a, Emc1, Med22, Extl3, Cyb5d2, Anapc7, Yif1a, Smim13, R3hcc1, Sugp2, Nadsyn1, Hsph1, Fam98b, Bub3, Klhl17, Nacc1, Ggcx, Ctsa, Tmem129, Trmt10a, Exosc5, Chmp2b, Gpbp1, Npat,
Smdt1, Hps3, Uros, Luc7l, Gmpr2, Shoc2, Ddx19a
